Organism: Candida albicans SC5314
Source: Gene Ontology annotations
Aspect: molecular function
Evidence codes: IEA electronic annotation; IMP mutant phenotype

Genes annotated directly (2):
- ESA1: enables, IMP PMID:23355007
- HAT1: enables, IMP PMID:23075292; IEA

GO term: histone H4K5 acetyltransferase activity
Catalysis of the reaction: acetyl-CoA + histone H4 L-lysine (position 5) = CoA + histone H4 N6-acetyl-L-lysine (position 5).
Identifier: GO:0043995
Synonyms: histone acetylase activity (H4-K5 specific); histone acetyltransferase activity (H4-K5 specific); histone lysine N-acetyltransferase activity (H4-K5 specific)
Parent terms: is a histone H4 acetyltransferase activity
